Gene list: GOBP_REGULATION_OF_NEURAL_PRECURSOR_CELL_PROLIFERATION
Species: Mus musculus
Database: MSigDB 2026.2.Mm, GO biological process
Description: regulation of neural precursor cell proliferation
Exact source: GO:2000177

Members (125):
- Shh (sonic hedgehog signaling molecule)
- Shoc2 (Shoc2, leucine rich repeat scaffold protein)
- Hif1a (hypoxia inducible factor 1, alpha subunit)
- Mapk8 (mitogen-activated protein kinase 8)
- Kdm1a (lysine (K)-specific demethylase 1A)
- Disp3 (dispatched RND transporter family member 3)
- Ascl1 (achaete-scute family bHLH transcription factor 1)
- Ptn (pleiotrophin)
- Mup20 (major urinary protein 20)
- Dll4 (delta like canonical Notch ligand 4)
- Fzd3 (frizzled class receptor 3)
- Ctnna1 (catenin alpha 1)
- Lhx2 (LIM homeobox protein 2)
- Rsu1 (Ras suppressor protein 1)
- Nf2 (neurofibromin 2)
- Spint2 (serine protease inhibitor, Kunitz type 2)
- Rassf10 (Ras association (RalGDS/AF-6) domain family (N-terminal) member 10)
- Appl2 (adaptor protein, phosphotyrosine interaction, PH domain and leucine zipper containing 2)
- Sbno1 (strawberry notch 1)
- Bdnf (brain derived neurotrophic factor)
- Spint1 (serine protease inhibitor, Kunitz type 1)
- Gnai2 (G protein subunit alpha i2)
- Dct (dopachrome tautomerase)
- Slc6a4 (solute carrier family 6 (neurotransmitter transporter, serotonin), member 4)
- Gak (cyclin G associated kinase)
- Grm5 (glutamate receptor, metabotropic 5)
- Dmrta2 (doublesex and mab-3 related transcription factor like family A2)
- Tgfb1 (transforming growth factor, beta 1)
- Id2 (inhibitor of DNA binding 2)
- Drd2 (dopamine receptor D2)
- Prox1 (prospero homeobox 1)
- Src (src proto-oncogene, non-receptor tyrosine kinase)
- Mir574 (microRNA 574)
- Gjc2 (gap junction protein, gamma 2)
- Pde9a (phosphodiesterase 9A)
- Rhoa (ras homolog family member A)
- Nes (nestin)
- Gli3 (GLI-Kruppel family member GLI3)
- Kctd11 (potassium channel tetramerisation domain containing 11)
- Nr2e1 (nuclear receptor subfamily 2, group E, member 1)
- Disc1 (disrupted in schizophrenia 1)
- Smarcd3 (SWI/SNF related BAF chromatin remodeling complex subunit D3)
- Adcyap1 (adenylate cyclase activating polypeptide 1)
- Gng5 (G protein subunit gamma 5)
- Gpr37l1 (G protein-coupled receptor 37-like 1)
- Vegfa (vascular endothelial growth factor A)
- Sall1 (spalt like transcription factor 1)
- Cntf (ciliary neurotrophic factor)
- Ell3 (elongation factor RNA polymerase II-like 3)
- Flna (filamin, alpha)
- Cx3cr1 (C-X3-C motif chemokine receptor 1)
- Trim71 (tripartite motif-containing 71)
- Kdm2b (lysine (K)-specific demethylase 2B)
- Slc16a2 (solute carrier family 16 (monocarboxylic acid transporters), member 2)
- Btg2 (BTG anti-proliferation factor 2)
- Lrp2 (low density lipoprotein receptor-related protein 2)
- Il1b (interleukin 1 beta)
- Foxg1 (forkhead box G1)
- Notch1 (notch 1)
- Erbb2 (erb-b2 receptor tyrosine kinase 2)
- Vegfc (vascular endothelial growth factor C)
- Cntfr (ciliary neurotrophic factor receptor)
- Emx1 (empty spiracles homeobox 1)
- Ilk (integrin linked kinase)
- Tafa1 (TAFA chemokine like family member 1)
- Smo (smoothened, frizzled class receptor)
- Tox (thymocyte selection-associated high mobility group box)
- Vax1 (ventral anterior homeobox 1)
- Igf1 (insulin-like growth factor 1)
- Optn (optineurin)
- Ptprz1 (protein tyrosine phosphatase receptor type Z, polypeptide 1)
- Afdn (afadin, adherens junction formation factor)
- Foxo1 (forkhead box O1)
- Wnt5a (WNT family member 5A)
- Gdpd2 (glycerophosphodiester phosphodiesterase domain containing 2)
- Lrrk2 (leucine-rich repeat kinase 2)
- Cip2a (cell proliferation regulating inhibitor of protein phosphatase 2A)
- Pax6 (paired box 6)
- Wnt3a (WNT family member 3A)
- Zfp335 (zinc finger protein 335)
- Fzd9 (frizzled class receptor 9)
- Gata2 (GATA binding protein 2)
- Ccr5 (C-C motif chemokine receptor 5)
- Prl2c2 (prolactin family 2, subfamily c, member 2)
- Pitx3 (paired-like homeodomain transcription factor 3)
- Sox2 (SRY (sex determining region Y)-box 2)
- Fgf2 (fibroblast growth factor 2)
- Cx3cl1 (C-X3-C motif chemokine ligand 1)
- Six3 (sine oculis-related homeobox 3)
- Ptbp2 (polypyrimidine tract binding protein 2)
- Insm1 (insulinoma-associated 1)
- Wdr62 (WD repeat domain 62)
- Sirt2 (sirtuin 2)
- Hdac5 (histone deacetylase 5)
- Aspm (abnormal spindle microtubule assembly)
- Skor2 (SKI family transcriptional corepressor 2)
- Nap1l1 (nucleosome assembly protein 1-like 1)
- Cend1 (cell cycle exit and neuronal differentiation 1)
- Sox10 (SRY (sex determining region Y)-box 10)
- Shcbp1 (Shc SH2-domain binding protein 1)
- Cdon (cell adhesion associated, oncogene regulated)
- Ctnnb1 (catenin beta 1)
- Cd24a (CD24a antigen)
- Ryk (receptor-like tyrosine kinase)
- Nog (noggin)
- Rapgef1 (Rap guanine nucleotide exchange factor (GEF) 1)
- Egf (epidermal growth factor)
- Nf1 (neurofibromin 1)
- Lims1 (LIM and senescent cell antigen-like domains 1)
- Lyn (Lyn proto-oncogene, Src family tyrosine kinase)
- Trp53 (transformation related protein 53)
- Otp (orthopedia homeobox)
- Setd1a (SET domain containing 1A)
- Mdk (midkine)
- Adgrg1 (adhesion G protein-coupled receptor G1)
- Trf (transferrin)
- Lims2 (LIM and senescent cell antigen like domains 2)
- Smarca1 (SNF2 related chromatin remodeling ATPase 1)
- Prdm4 (PR domain containing 4)
- Cdh2 (cadherin 2)
- Ngfr (nerve growth factor receptor (TNFR superfamily, member 16))
- Nrg1 (neuregulin 1)
- Foxo3 (forkhead box O3)
- Ntrk3 (neurotrophic tyrosine kinase, receptor, type 3)
- Bex1 (brain expressed X-linked 1)
